Organism: Mus musculus
Source: DoRothEA, low-confidence levels D and E
Confidence scale: A (highest, curated) to E (lowest, predicted from motifs or co-expression)

Confidence E, negative mode of regulation (470):
Zfp72, Faiml, Nfkbid, Gng11, Plpp6, Fcrl2, Ptpn4, Zfp493, Snrnp70, Pfdn2, Aph1b, Zscan12, Aoc1, Map2k4, Chd3, Marchf10, Aoc1l1, Stk36, Lipk, Phf7, Ifit2, Commd9, Sulf1, Pou6f2, Bean1,
Ampd2, Ift70a2, Fpr-rs3, G6pdx, Sntg1, Cops7b, Rgs9, Parpbp, Nlrc4, Tram1l1, Ush2a, Gkap1, Plekhg5, Cntn3, Snx16, Bsnd, Runx2, Mvb12b, Rergl, Ppp3r1, Or2a51, Irag2, Mrgprb4, Zkscan3, Agmo,
Arih2, Actrt3, Arhgef26, Zfp623, Asb18, Zfp429, Lag3, Tpr, Tmem17, Clk1, Ckap2, Hcrtr2, Phf3, Lcmt2, Pi4k2a, Tmem11, Fpr-rs6, Prrc2b, Vsnl1, Spdl1, Fcrlb, Hddc3, Mtus1, Smn1, Or52w1,
Orc3, Ccdc186, Or2a25, Tnfsf13b, Hyal2, Marcks, Cacna1c, Rabgap1l, Rab27a, Rmdn1, Rbbp8, Gtse1, Simc1, Nfxl1, Slc71a2, Lipa, Arhgap39, Mrgprb5, Col5a2, Or56a5, Zfp455, Tbc1d31, Elovl5, Ddx19a, Fbxo5,
Or10g9b, Mmp19, Rps3, Mfrp, Fam135a, Or1b1, Impact, 4930579G24Rik, Snx27, Hfe, Lbhd1, Tmem132d, Fpr-rs7, Fpr-rs4, Slc35a1, Pcdhgb4, Jam3, Prim1, Cbln2, Glo1, Ccny, Cep295, Enox2, Scg3, Apoe,
Garnl3, Adgrb2, Slain1, Ino80c, Slc44a3, Aste1, Iftap, Sec23ip, Ankrd13a, Tle4, Micos10, Fbxo43, Pmm1, Erc1, Cdk16, Gng4, Lcp1, Fhl1, Zfp58, Adk, Prdx1, Hsfy2, Anks4b, Thap11, Acta2,
Arhgef6, Ints14, Fcer1a, Spta1, Suclg1, Lias, Timmdc1, Rims1, Abhd3, Rnf112, Stk32c, Pcdhga8, Aph1c, Mrgpra2a, Brwd1, Map3k19, Ldb2, Lonrf1, Elac1, Fam120a, 1700003E16Rik, Ermap, Asic3, Cyp20a1, Mrgprb8,
Fbxw11, Eri2, Decr1, Zkscan4, Prkaca, Trim34b, Or52j3, Vps50, Pja1, Glyatl3, Kcns3, Ift70a1, Zfp708, Sorbs3, Ndufb5, Meis2, Pigf, Ddx39a, Stpg3, Zdhhc3, Zik1, Tas2r119, Crygb, Apba3, Hars2,
Chrm1, Slc18b1, Kdm4c, Fsd2, Tll1, Sox13, Or56a4, Brsk1, Ccdc81, Wdr59, Kdm3b, Prkcq, Rad51ap1, Syne1, Sytl2, Ifne, Nxn, Ubd, Abcc10, Bltp1, Gramd1b, Fryl, Psd3, Synpo2, Fancm,
Tpk1, Slc4a7, Sft2d3, Slc4a5, Heatr6, Cimip1, Ccdc112, Kifc3, Arhgef7, Exoc5, Ino80, Mrgprx1, Zfp874b, Lyplal1, Or2a57, Cmtm3, Sox4, Klhdc1, Hexb, Kif20b, Ndufb4, Rcbtb2, Map10, Ppef1, Cmklr2,
Zyx, Deup1, Tatdn3, Parp9, Rfc3, Gstz1, Zfp85, Zfp180, Zbtb14, Armcx5, Nek1, Nox4, Scin, Ift70b, Mrgpra3, Nr2f1, Dock11, Dck, Cenpq, Cd40lg, Gal3st3, Plekhb2, Cp, Macf1, Mapk8ip2,
Rev3l, Maea, Zwint, Fbxl19, Pls1, D7Ertd443e, Zfyve1, Ccdc15, Cyp19a1, Fshr, Mrgprx2, Cabyr, Ccnb1ip1, Kcnj10, Cope, Cd2ap, Pfkm, Tnfaip8l3, Mrpl46, Mrgpra4, Msr1, Mrgpra2b, Ddx19b, Mageb18, Tsc22d3,
Rela, Snrk, Cacna2d3, Fimp1, Xrcc2, Gpr174, Gins1, Mtmr1, Rbm43, Gpr34, Gdf9, Ttc8, Atxn2l, Tcf4, Mrgpra1, Xrcc5, Rbl2, Cacna1d, Sowahb, Zfp456, Rab11fip1, Pakap, Ccl7, Spmip4, Rsl1,
Stk40, Rab2b, Msmp, Ralgapa1, Nudcd1, Clrn1, Pik3cb, Rcsd1, H6pd, Ksr1, Mrgprb2, Abracl, Lmcd1, Prr16, Zfp273, Ccdc170, Krt26, Or10g9, Tyrp1, Trappc11, Sgk1, Ascc3, Spint4, Zfp182, Mcf2l,
Gtf3c3, Mrgpra9, Kif22, Casp9, Dsn1, Actr10, Crp, Rgs12, Supt7l, Snai1, Aoc1l3, Dmac2l, Faap24, Unc13c, Fbxo17, Mrgpra6, Cep112, Cenph, Mid2, Myh11, Tmco5a, Chd8, Hirip3, Slc43a1, St7,
Ppp1r3a, Dock4, Mrgprb1, Hfm1, Clip1, Brip1, Dnaaf2, Whrn, Lancl2, Mrps18b, Ahcyl1, Zfp672, Zfp87, Yeats4, Pcgf2, Faim, Sardh, Or2a20, Eif3h, Mtif2, Zbtb21, Chac2, Ppfia2, Fem1a, Nup37,
Pole, Lrrc75b, Ccdc77, Slc26a4, Klhl25, Mrpl54, Tle3, Rsrc2, Efcab11, Ppcs, G6pd2, Sufu, Rnf167, Fam107a, Exoc4, Ehhadh, Pik3r1, Or10g7, Kcnj15, Prrc2c, Ldlrad4, Tmod3, Plcd1, Fcer1g, Trim34a,
Asb11, Asrgl1, Rnf40, Tal1, Zfp874a, Aknad1, Anxa9, Zfp287, Rnft1, Cdk11b, Cdnf, Fem1al, Akap7, Bst2, Has1, Arf3, Dhx9, Enpp1, Aoc1l2, Slco5a1, Nfat5, Ddhd2, Kif11, Mns1, Lrrc58,
Or14j1, Fosl2, Slc14a1, Ro60, Glt8d1, Fosb, Ampd3, Ppp1r36, Rcan3, Dhx32, Klhl21, Lrch4, Mrgprb3, Nyap2, Grin2a, Cpt2, Cul4b, Kcnj12, Gal3st1, Slc4a8

Confidence E, positive mode of regulation (744):
Sepsecs, Slc25a35, Edrf1, Hnrnpa2b1, Fastkd1, Epc1, Invs, Atxn7l2, Thnsl1, Pnn, Tmem209, Atxn3, Cep83, Cstf3, Tube1, Sanbr, Rbm41, Elp1, Man2c1, Zranb3, Mppe1, Slc38a6, Nhlrc2, Mterf1a, Snhg4,
Kntc1, Setdb1, Trim52, Far1, Fancf, Tet2, Spice1, Zxdc, Nktr, Nfya, Cbx5, Osgep, Tiam2, mt-Nd6, Pnrc2, Tmem170, Zranb2, Wrn, Unkl, Zfp956, Smarcad1, Zfp11, Wdfy2, Hnrnph1, Jrkl,
Tmpo, Mphosph9, Vps39, Tas2r136, Cntrl, Wdr37, Angptl3, Zkscan6, Zfp236, Wdr88, Dmtf1l, Pcid2, Zfp638, Gmppa, Casp2, Bag3, Atxn7, Poli, Csnk1g3, Tbck, Trappc2, 4930550C14Rik, Map3k1, Wdpcp, Wdr11,
Setd6, Casd1, Ercc5, Snapc3, Zfp612, Dmtf1, Cpeb3, Tnrc6a, Nup43, Cep290, Fchsd1, Uba5, Tmem39a, Iqcc, Zfp148, Slc25a14, Brd10, Cep97, Nxt2, Mau2, Cep135, Fbxl4, Pus10, Igip, Fbxo4,
Elk4, Clec2i, Aldh5a1, Ttc17, Pus7l, Rcor3, Garin1a, Skp2, Atxn2, Abhd18, Zkscan8, Mtrf1, Ttc14, Fam227b, Dcaf17, Tyw5, Anapc2, Tnrc6b, Gtf2ird2, Polk, Stau2, Mettl25, Bbs9, Akap11, Phip,
Numb, Fktn, Atad5, Dzank1, Cox18, Fhip1b, Dop1a, Zfp62, Mterf1b, Clec2h, Zfy2, Slc39a10, Osgepl1, Fignl1, Mbd4, Arl6ip6, Bivm, 4930503L19Rik, Rictor, Zfp326, Atr, Mis18bp1, Mss51, Rpain, 1110059E24Rik,
Pgap2, Cpsf6, Zmym6, Slx4ip, Gpatch2, Dtwd1, Trim30c, Ttc13, Hgsnat, Fam111a, Fbxo22, Mtf2, Cep78, Ddx17, Nek3, Sppl2b, Rab28, Nrg4, Zfp30, Cenpu, Prpf3, Zcchc4, Sh3yl1, Parp2, B3gat2,
Rfc4, Tpp2, Dus4l, Trim38, Prepl, Slc24a1, Mms22l, Alg10, Zmym2, Rad18, Dcaf8, Kin, G2e3, Rasa1, Qtgal, Tyms, Anapc1, Lrp6, B4galnt2, Crot, Tph1, Usp46, Atad2b, Gnptab, Cct6b,
Mettl6, Ccdc90b, Stx19, Dpy19l4, Rad54b, Pex1, Spdya, Pcyox1l, Ttc12, Cd47, Zdhhc13, Rnf170, Zfp839, Ccdc39, Rab27b, Mgme1, Nit2, Guf1, Epm2aip1, Usp49, Sass6, Gtpbp10, Fut10, Mxd3, Exosc9,
Msantd2, Kcnmb3, Prickle4, Pafah2, Ccdc180, Mettl17, Snx13, Cgas, Ccdc57, Rfx3, BC055324, Thada, Hps4, Serinc5, Morc3, Bora, Fastkd3, Fnbp1l, Ubn2, Efhc1, Cep57l1, Msh5, Smim8, Ltb4r2, Ark2n,
Ermp1, Rbl1, Zbtb33, Atm, Rfc5, St7l, 2900092C05Rik, Nudt3, Uba6, Gatad1, Slc38a9, Zfp334, Tardbp, Kcnip4, Ermardl2, Helb, Pan3, Spdye4b, Ice2, Rfx7, Fbxw8, Hgd, Supt20, Ccdc138, Mtap,
Pabir2, E2f5, Zc3h8, Slc33a1, Med6, Ccdc18, Mfsd8, Slc12a6, Ddhd1, Prr14l, Pikfyve, Glmn, Ythdc2, Ctdspl2, Nhlrc3, Pgap3, Tarbp1, Tubgcp3, Hnrnpd, Hus1, Mre11a, Rbm4, Fam76a, Cep57, Mettl15,
Nudt6, Nsd3, BC035947, Srsf10, Hells, Prr22, Cyp2r1, Chka, Eed, Pias2, Stox2, Psme3ip1, Timcc, Kctd13, Sh2d4a, Spdye4a, Thoc1, Atf7, Paqr8, Tbc1d8b, Strada, Fam76b, Ints4, Agk, Pibf1,
Bag4, Trim12a, Tefm, Carf, Abcd3, Fancd2, Lrig2, Lats1, Zbtb37, Tssk4, Slc37a4, Nrde2, Bri3bp, Myo5a, Socs5, N4bp2l2, Papolg, Ccser1, Mettl4, C2cd5, Nuf2, Asah2, Ikzf2, Mlh3, Pcbd2,
Strn, Cog7, L2hgdh, Nsun6, Dlec1, Gigyf1, Tmem79, C2cd3, Slc5a3, Tas2r120, Slc30a7, Creb1, Sapcd1, Fam133b, Neu3, Srd5a1, Wdr5b, Ptar1, Ccdc14, Atg2b, 2310057M21Rik, Zfp90, Zc3h11d, Trim12c, Clcn3,
Dnah1, Osbpl9, Ttll4, Bcl2l15, Zfp354b, Tonsl, Dclre1c, Rbm25, Kif27, Orc6, Gdap2, Chd6, Cep85l, Cd84, Rbm12b1, Katnbl1, Pigb, Zdhhc20, Mapkapk5, Pign, Chordc1, Taf1a, Ttc5, Zfp280d, Zfp146,
Kctd19, Tbc1d19, Cbr4, Cog6, Trim5, Xaf1, Pigg, Zfp260, Sfmbt2, Zfp595, Ppil2, Spef2, Eme2, Zfp518a, Cep162, Prpf38a, Zglp1, Lmln, Zdhhc17, Cog3, Tmem161b, Med23, Uvssa, Zfp606, Mosmo,
Ints2, Rchy1, Aebp2, Avl9, Fgfr1op2, Elmod2, Sgo2a, Scai, Gxylt1, Ino80d, Clec2g, 5730455P16Rik, Pag1, Plk4, Angel2, Fermt1, Fpgt, Cdca7, Sgk3, Pde7a, Gins2, Fubp1, BC048403, Mak, Rbm48,
Lratd2, Clec2e, Smg7, Slc35a5, Hycc2, Tent2, Mrps25, C330018D20Rik, Plag1, Mtmr4, Rufy2, Zdhhc21, Napb, Arfip1, Stam2, Ldah, Ccdc30, Mindy2, Tet1, Dusp18, Zwilch, Cdk5rap1, Rsph3b, Zfp78, Trim59,
Trim30a, Mdm2, Saxo2, Cmc1, Tubgcp5, Cnot6, Brox, Nr2c1, Abi2, Tbc1d4, Pstk, Chic1, Spopl, Trappc13, Rad51d, Cnot2, Ranbp17, Mknk1, Rbm33, Ccnb1, Ston2, Ube3d, Pcnx4, Zfp644, Zfp961,
Letmd1, Mbtd1, Gprasp3, Paxbp1, Exoc1, Fbxo48, Ermard, Nufip2, Relch, Trim66, Cep44, Mks1, Cmtr2, Washc4, S100pbp, Smg9, Papola, Pcf11, Suv39h1, Gorab, Tasor, Ndc1, Cep120, Nol9, Zdhhc6,
Fsd1l, Zfp420, Tmem68, Lpar6, Lrrc39, Anapc4, Nsun3, Mipol1, Slf1, Ncbp1, Vill, Commd4, Lnpep, Gabpa, Acbd7, Trappc6b, Dhx36, Fam149b, Odr4, Hmgn1, Pms1, Snrnp48, Slc10a7, Zfp457, Odf2l,
Hp1bp3, Rsph3a, Adat2, Ccsap, Pcbp1, Sars2, Cenpc1, Zfp207, Tmem182, Tnks, Zfp397, Otulin, Smad5, Srsf1, Resf1, Rasa2, Ccnt2, Fancl, Ints7, Setdb2, Marchf1, Xpnpep3, Lin9, Cpox, Fgfbp3,
Stambpl1, Syne4, Prox2, Dnajb14, Pum2, Ccdc66, Ogt, Cept1, Atp10d, Tmem65, Spns1, Trmt10b, Mtbp, Ccdc191, Smc6, Spg7, Pask, Slc25a40, Rbm26, Ptcd3, Erlin1, Casp8ap2, Cenpk, Stil, 3110040N11Rik,
Vps36, Rbm34, Pwwp2a, Ptpdc1, Zfp711, Exog, Cmtm1, Dpy19l3, Alkbh6, Mthfsd, Mdm4, Lyrm7, Rwdd3, Bbs4, Zfp248, Ercc6, Mon2, Dennd10, Tmem212, Phf6, Tdrd3, Stau1, Commd10, Ints8, Ubxn11,
Xpo4, Cep152, Arhgap12, Carnmt1, Dmap1, Tacc3, Denr, Taf1, Rbm12b2, Upf3b, Mob1b, Ppwd1, Ankrd44, Tbc1d32, Brd9, Tubgcp4, Secisbp2, Adam32, Exosc10, Clec2d, Mettl3, Commd3, Gpr63, Ttc34, Cog5,
Henmt1, Traf6, Cdk6, Gsap, Trmt13, Hnrnpa3, Taf1c, Zfp14, Orc4, Stx17, Mcm9, Adat1, Pank1, Tmem41b, Sp3, Rmi1, Emsy, Gmnn, Cfap54, Nlk, Mitd1, Sgo2b, Rars2, Dtwd2, Zbtb41,
Tbl1xr1, Mysm1, Zfp738, Tctn1, Add3, Msh2, Rnf44, Trim30d, Oga, Chd9, Rbm45, Tmem69, Zfy1, Pter, Zfp974, Afg2a, Dcp2, Rmi2, Slc35e3, Setd4, Tmem19, Poc5, Tmem62, Exosc8, Foxj3,
Rapgef6, Chml, Alms1, Npat, Pkn2, Exosc3, Tmem260, Ubp1, Cplane1, Gon4l, Eeig2, Fus, Zfp69, Zmym1, 4833420G17Rik, Rabl2, Mtx3, Rufy3, Etf1, Gopc, Gen1, Pdik1l, Topbp1, Vps52, Magohb,
Polg2, Bub3, Primpol, Nmnat1, Alg6, Aasdh, Stx6, Arhgap19, Plekha8, Tceanc2, Nemp1, Ccer2, Trim41, Atf2, Ppip5k2, Crlf3, Tcerg1, Vps8, Cep43

Transcription factor: Zfp953 (zinc finger protein 953)
